# secretory granule organization

Organism: Gallus gallus
Source: Gene Ontology annotations
Aspect: biological process
Evidence codes: IEA electronic annotation

A process that is carried out at the cellular level which results in the assembly, arrangement of constituent parts, or disassembly of a secretory granule. A secretory granule is a small subcellular vesicle, surrounded by a membrane, that is formed from the Golgi apparatus and contains a highly concentrated protein destined for secretion.

Genes annotated directly (2):
- SERPINE2 (serpin family E member 2): involved in, IEA
- KCNE1 (potassium voltage-gated channel subfamily E regulatory subunit 1): involved in, IEA

Further genes annotated to more specific terms (25):
- A0A3Q2UBU5
- A0A8V0X2W5
- A0A8V0ZRY6
- A0A8V1ADX9
- ABCA1 (ATP binding cassette subfamily A member 1)
- ACRBP (acrosin binding protein)
- AGFG1 (ArfGAP with FG repeats 1)
- BLOC1S6 (biogenesis of lysosomal organelles complex 1 subunit 6)
- CFAP65 (cilia and flagella associated protein 65)
- DTNBP1 (dystrobrevin binding protein 1)
- HID1 (HID1 domain containing)
- LOC425470 (zona pellucida-binding protein 2-like)
- PLN (phospholamban)
- PTPRN (protein tyrosine phosphatase, receptor type N)
- RFX2 (regulatory factor X2)
- SLC35D3 (solute carrier family 35 member D3)
- SLC9A8 (solute carrier family 9 member A8)
- SNX19 (sorting nexin 19)
- SOX30 (SRY-box 30)
- SPACA1 (sperm acrosome associated 1)
- UNC13D (unc-13 homolog D)
- VPS13B (vacuolar protein sorting 13 homolog B)
- VPS33B (VPS33B late endosome and lysosome associated)
- ZPBP1 (zona pellucida binding protein 1)
- ZPBP2 (zona pellucida binding protein 2)

Identifier: GO:0033363
Synonyms: secretory granule organisation
Parent terms: is a vesicle organization; part of endomembrane system organization
Child terms with annotated genes: acrosome assembly (15); mast cell secretory granule organization (1); T cell secretory granule organization (1); platelet dense granule organization (5); secretory granule maturation (3); platelet alpha granule organization (1)
